# il17c

Organism: Homo sapiens
Source: Harmonizome dataset GeneRIF Biological Term Annotations
Set type: biological term
Association: gene-biological term associations from literature-supported statements describing functions of genes
Measurement: association by literature curation

interleukin 17C. The protein encoded by this gene is a T cell-derived cytokine that shares the sequence similarity with IL17. This cytokine was reported to stimulate the release of tumor necrosis factor alpha and interleukin 1 beta from a monocytic cell line. The expression of this cytokine was found to be restricted to activated T cells. [provided by RefSeq, Jul 2008] (NCBI Entrez Gene Database, 27189)

Genes (9):
IL17RE, TYK2, TLR5, IL17C, NFKB1, IL13, NOD2, IL7, RELA
